Organism: Xenopus laevis
Source: Xenbase phenotype annotations

Genes whose perturbation gives this phenotype (26):
- mab21l3.S (mab-21-like 3 S homeolog): morpholino injection PMID:22609272
- cdh3.S (cadherin 3 S homeolog): mRNA injection PMID:22328523
- atp6v0c.L (ATPase, H+ transporting, lysosomal 16kDa, V0 subunit c L homeolog): mRNA injection PMID:21761475
- eps15l1.S (epidermal growth factor receptor pathway substrate 15-like 1 S homeolog): mRNA injection PMID:22724065; morpholino injection PMID:22724065
- cnrip1.L (cannabinoid receptor interacting protein 1 L homeolog): morpholino injection PMID:25652037
- maea.S (macrophage erythroblast attacher S homeolog): morpholino injection PMID:36444483
- gpr4l.L (G protein-coupled receptor 4 like gene 1 L homeolog): mRNA injection PMID:26244992
- atp6v0c.S (ATPase, H+ transporting, lysosomal 16kDa, V0 subunit c S homeolog): mRNA injection PMID:21761475
- abl2.L (ABL proto-oncogene 2, non-receptor tyrosine kinase L homeolog): morpholino injection PMID:22305799
- abl2.S (ABL proto-oncogene 2, non-receptor tyrosine kinase S homeolog): morpholino injection PMID:22305799
- gpr4l.2.S (G protein-coupled receptor 4 like gene 2 S homeolog): mRNA injection PMID:26244992
- cdh3.L (cadherin 3 L homeolog): mRNA injection PMID:22328523
- smchd1.L (structural maintenance of chromosomes flexible hinge domain containing 1 L homeolog): mRNA injection PMID:28067911; mRNA injection PMID:29748383
- tmem79.L (transmembrane protein 79 L homeolog): morpholino injection PMID:32924931
- crim1.S (cysteine rich transmembrane BMP regulator 1 (chordin-like) S homeolog): morpholino injection PMID:22427856
- rbm38.L (RNA binding motif protein 38 L homeolog): mRNA injection PMID:22261149
- tmem79.S (transmembrane protein 79 S homeolog): morpholino injection PMID:32924931
- cyp26a1.L (cytochrome P450 family 26 subfamily A member 1 L homeolog): mRNA injection PMID:35372345
- evi5.L (ecotropic viral integration site 5 L homeolog): morpholino injection PMID:36605717
- crim1.L (cysteine rich transmembrane BMP regulator 1 (chordin-like) L homeolog): morpholino injection PMID:22427856
- eps15l1.L (epidermal growth factor receptor pathway substrate 15-like 1 L homeolog): mRNA injection PMID:22724065; morpholino injection PMID:22724065
- cd63.L (CD63 molecule L homeolog): morpholino injection PMID:33274331
- myc.S (MYC proto-oncogene, bHLH transcription factor S homeolog): morpholino injection PMID:21465669
- evi5.S (ecotropic viral integration site 5 S homeolog): morpholino injection PMID:36605717
- rbm38.S (RNA binding motif protein 38 S homeolog): mRNA injection PMID:22261149
- myc.L (MYC proto-oncogene, bHLH transcription factor L homeolog): morpholino injection PMID:21465669

Phenotype: absent eye
Absence of eye.
Identifier: XPO:0103275
Synonyms: missing eye
